Organism: Homo sapiens
Source: DISEASES (Jensen lab), knowledge channel; confidence from 1 to 5

Genes annotated directly: confidence 4, UniProtKB-KW (8):
ERCC5, ERCC2, KCNE5, ERCC3, AMMECR1, ERCC4, ACSL4, MYH9

Genes annotated directly: confidence 5, MedlinePlus (52):
PEX14, NSD1, EP300, NRAS, BRD4, A2ML1, SMC3, SOS2, MAP2K1, FGFR1, PIK3CA, FBN1, AARS1, CREBBP, OCA2, RAB23, FGD1, DHCR7, PTPN11, AANAT, LMX1B, PEX13, HDAC8, EZH2, GLI3,
CDKN1C, TWIST1, ANKRD11, PEX16, RAD21, RASA2, PEX6, RAF1, H19, PEX3, PEX19, LZTR1, IGF2, KRAS, BRAF, FGFR2, PEX26, KCNQ1OT1, RIT1, PEX5, NIPBL, PEX11B, SOS1, RRAS, PEX1,
SMC1A, MEGF8

Genes annotated directly: confidence 5, MedlinePlus | confidence 4, UniProtKB-KW (8):
PEX10, ERCC6, COL4A3, ERCC8, PEX12, COL4A5, COL4A4, PEX2

Term: ICD10:Q87
